Organism: Homo sapiens
Source: ChEA3 tissue library, brain
Content: genes co-expressed with the factor in samples of this tissue

Co-expressed genes (300):
LDHAL6CP, CNOT9, ZC3H11D, CFAP69, RDH16, ANKRD10, PTBP2, GALR1, ARID2, PARP15, SRSF6, INSL6, CTCFL, SLC5A1, TRA2A, SYNE2, CSNK1A1, FYB2, TECRL, RP11-460G11.2, PDE6A, RP11-572P18.1, DELEC1, GADL1, NXNL2,
LECT2, CASP14, LCLAT1, POTEC, CYSLTR1, ALPK1, NHSL1, AKR1B15, ANKLE1, EFCAB3, DUOX2, LINC02898, THUMPD1, VNN3P, ARHGAP15, RP11-453N18.1, ASB4, TMEM236, NIBAN3, ZNF286A, MCTP2, TOB1, RP5-1000K24.2, CASP2, RP11-153M7.3,
RP11-386I23.1, WTAP, OLA1P3, RP11-307A17.2, CAPZA1, HTN1, RP1-76C18.1, DYNAP, AMD1P4, ETNK1, PDCD4, F2RL3, SAR1A, ARRDC3, FBXO48, EYS, PPIP5K2, MMS22L, FAM76A, IYD, MCOLN3, PATE4, PHIP, SCART1, RAD51B,
STRN3, SHISAL2A, EIF4E, DAAM1, EYA3, KCNE4, AEBP2, SRSF3, KIR3DX1, ADH4, TCF23, RP11-749H20.3, HTN3, C1orf56, RP11-568K15.1, SOX9, MTPAP, SRFBP1, ANKRD20A19P, ACSM2B, SLC22A25, IKZF3, SEC14L6, SLFN12L, TLK1,
ABCC9, TNFRSF9, MRPL42, COLEC11, HCAR1, NPAP1, TEX35, TOGARAM2, AC008072.1, MCOLN2, REXO1L1P, MIER1, TMEM209, IAH1, UGT2A1, PTGIR, EPPIN, DCLRE1C, GGT6, MDM4, AL365202.1, CREB5, INSR, IGDCC4, PAN3,
XRRA1, C4orf36, C9orf72, GIPR, CEP95, SULT1C4, RP4-635E18.9, ACSM2A, TRAPPC3L, TIGD1, ZNF969P, MARCKSL1P2, PTPN7, TMEM105, MDS2, RP11-490K7.4, TOR1AIP2, EFCAB6, MAPK1IP1L, TCAF2, HTRA4, IQCF3, KLRK1, FANCD2, TMEM33,
ITGA2, RP11-286N22.8, NECTIN4, RP11-169L17.3, SPATA6L, PRRG4, CHD9, NCMAP, AP002962.1, THRAP3, KLF8, CNOT2, POGZ, DPYSL2, UGT1A1, TPH2, C4BPB, SACK1F, OPHN1, PPP6R3, KLRD1, PPP1CB, CKS2, TMC2, PKD1L2,
AKAP13, PLIN5, AASS, FCAR, LRRC74B, GCSAML, RP11-526A4.1, IL12RB1, WDPCP, CTC-359D24.3, ANAPC15, BSND, PDS5B, TSC22D2, GTF2IP7, ZNF44, MYOM3, GTSF1, ZPBP2, RP11-455G16.1, OR7D2, CLEC4C, NOSTRIN, MORF4L1, THAP6,
SRGAP2C, C6orf62, BAG4, C1QTNF9, GBP6, ZNF286B, RBM41, SHC4, ATP10B, SULT2A1, CCDC38, ANP32E, NUSAP1, KCNK6, CRX, OCLN, RP11-515E23.1, SOX11, CABP4, SRSF10, OR8S1, CATSPERB, CIROZ, BARD1, KCNA7,
CTD-2311M21.2, LIX1, SLC30A2, SDR42E1, EEF1A1P6, KCP, HELB, RAD52, CYP4F11, CCDC122, RANBP17, TRIM59, MTF2, RP11-484L7.2, THOC2, SARNP, RPL7, ORC4, USHBP1, REV3L, ZNF518B, DNAJB7, CLLU1, TMEM212, CRACR2A,
ASTN2, SLC15A1, ZNF789, C18orf54, RPL21P28, ZNF716, EEF1A1P13, GBP4, TPTE2P2, WEE1, NUP107, CASP10, G6PC1, CTD-2554C21.2, ASB3, NAA15, CCL28, MARCKS, CTC-281F24.3, PRDM14, GABPB2, GSG1, LY9, ZNF774, LSM12,
CYSLTR2, ERO1A, GSTO2, CRB1, CPN2, AC131263.1, RGPD5, EPHA1, FCRL5, KYNU, FCN1, AC156455.2, CLEC4E, ZNF630, ADGRE2, SEC22B, SLC34A2, KLHL33, RAD51AP1, PRDM7, SIGLEC10, NBPF14, POU5F2, SNRPGP10, ZNF471

Transcription factor: ZNF662 (zinc finger protein 662)
